Lung v1-L1-Alveolar Epithelial Type 2
Homo sapiens, Enrichr library Azimuth 2023

Set type: marker genes of a cell type
Resource: https://azimuth.hubmapconsortium.org/

Genes (9):
SFTPA2, LAMP3, SFTPB, SLC34A2, ABCA3, SFTPC, NAPSA, LPCAT1, SFTPD
